# TSSK6 (testis specific serine kinase 6)

Organism: Homo sapiens
Source: KEA3, ARCHS4.coexp library
Content: genes co-expressed with the kinase across public RNA-seq samples

Co-expressed genes (300):
ACSBG2, ACTL7A, ACTL7B, ACTL9, ACTRT1, ACTRT2, ADAM6, AGAP13P, AKAP1, AKAP4, ALMS1, ANKRD53, AP2A1, ARL2BPP3, ASB17, ASPDH, AXDND1, BOD1L2, BPIFA3, CABS1, CABYR, CALR3, CBY2, CCDC116, CCDC136,
CCDC169-SOHLH2, CCDC185, CCDC187, CCDC188, CCDC196, CCDC54, CCDC63, CCDC9, CCDC92B, CCER1, CCIN, CCNY, CDK11A, CFAP144P1, CIMAP1C, CIMAP1D, CLK2P1, CLPB, CPAP, CST8, CT47A6, CTAGE1, CYLC1, CYLC2, DBIL5P,
DCAF1, DCDC2C, DDI1, DNAAF3, DNAJA1P5, DNAJB3P, DNAJB8, DNAJC4, DRICH1, DUSP15, DUSP21, EIF4BP8, ELOA2, ETNK2, EVX1, EVX2, FAM153A, FAM186A, FAM187B, FAM217A, FAM238B, FNDC11, FNDC8, FSCB, FUNDC2P2,
GARIN1A, GARIN1B, GARIN2, GARIN3, GARIN4, GARIN5B, GARIN6, GAS2L1P2, GGN, GIGYF2, GOLGA2P6, GOLGA2P9, GOLGA6A, GOLGA6B, GOLGA6C, GOLGA6D, GOLGA6L10, GOLGA6L17P, GOLGA6L2, GOLGA6L22, GOLGA6L3P, GOLGA6L4, GOLGA6L5P, GOLGA6L6, GOLGA6L7,
GOLGA8F, GOLGA8G, GOLGA8K, GOLGA8O, GOLGA8T, GOLGA8UP, GTF2IP12, GTF2IP2, GTF2IP20, GTSF1L, GUCA1A, H1-7, H1-9P, H2AP, HCN4, HDAC11, HLA-F, HLA-V, HNRNPLP2, HOMER2P1, HOMER2P2, HSFY1, HSFY1P1, HSFY2, HSPA1L,
IGSF9, IQCF1, IQCF5, IRGC, ISG20L2, KANK1, KIF2B, LELP1, LINC01347, LMNTD2, LPIN1, LRRC37A3, LRRC37A6P, LRRC37A9P, LRRC52, LRRC71, LRRC74A, LRRIQ4, LRTM3, MARCHF10, MEX3B, MEX3D, MROH5, MROH7, MS4A14,
MTPAP, MTRNR2L11, MYH7B, NEFHP1, NPIPB4, NPIPB6, NPIPB7, NSUN4, NT5C1B, NT5C1B-RDH14, NT5DC4, NUP210P1, NUPR2, ODF1, ODF2, OR11K1P, OR2H1, OR5E1P, OR7E156P, OR7E62P, OXCT2, P4HA2, PAOX, PCSK4, PDSS1P2,
PFN3, PGK2, PHF7, PKDREJ, PLCZ1, POLR1HASP, POTED, PPM1J, PPP1R2C, PRM1, PRM2, PRM3, PRNT, PROCA1, PRR30, PRSS37, PRSS58, RAB11FIP5, RGS22, RIMBP3, RNASE11, RNF133, RNF148, RNF151, RPL31P57,
RTP5, SAXO1, SEBOX, SH3GL3, SIGLECL1, SLC25A1P3, SLC6A10P, SLFNL1, SMCP, SMKR1, SNX33P1, SORBS3, SOX30, SPACA3, SPACA4, SPANXA1, SPANXA2, SPANXN1, SPANXN5, SPATA12, SPATA18, SPATA19, SPATA3, SPATA31A1, SPATA31A3,
SPATA31A5, SPATA31A6, SPATA31C1, SPATA31C2, SPATA31D1, SPATA31D3, SPATA31D5P, SPATA31E1, SPATA31F1, SPATA31F2P, SPATA31F3, SPATA32, SPATC1, SPDYE10, SPEM1, SPMIP9, SPPL2C, SPZ1, SRRM5, SSUH2, ST6GALNAC2, STPG3, SUN5, TAF2, TBC1D26,
TBC1D28, TBC1D29P, TBC1D3, TBC1D3B, TBC1D3F, TBC1D3G, TBC1D3H, TBC1D3I, TBC1D3P1, TBC1D3P2, TCP11, TEKT5, TESK1, TEX38, TMCO5A, TMCO5B, TMEM191A, TMEM191B, TMEM191C, TMEM31, TMPRSS4, TNP1, TNP2, TP53TG3HP, TPD52L3,
TPPP2, TRIM42, TSKS, TSPAN16, TSSK1B, TSSK2, TSSK3, TTC7A, TTLL6, TTLL8, TXNDC2, UBE2DNL, UBE2U, UBL4B, UBQLN3, UBQLNL, USP6, VCX3B, VN1R32P, VWA3B, ZCCHC13, ZDHHC19, ZMYND15, ZNF513, ZNF628
